GO term: regulation of antigen processing and presentation
Species: Canis lupus familiaris
Database: Gene Ontology annotations
Description: Any process that modulates the frequency, rate, or extent of antigen processing and presentation.
Identifier: GO:0002577
Parent terms: is a regulation of immune system process
Regulates: regulates antigen processing and presentation
Child terms with annotated genes: negative regulation of antigen processing and presentation (3); positive regulation of antigen processing and presentation (3); regulation of antigen processing and presentation of peptide or polysaccharide antigen via MHC class II (3); regulation of antigen processing and presentation of peptide antigen (3); regulation of dendritic cell antigen processing and presentation (3)
Aspect: biological process
Evidence codes: IEA electronic annotation

Genes annotated directly (1):
- CTSS (cathepsin S): involved in, IEA

Further genes annotated to more specific terms (6):
- NOD1 (nucleotide binding oligomerization domain containing 1)
- TAPBPL (TAP binding protein like)
- HLA-DOA
- THBS1 (thrombospondin 1)
- PYCARD (PYD and CARD domain containing)
- CCR7 (C-C motif chemokine receptor 7)
